Transcription factor: IRF2 (interferon regulatory factor 2) (part 3 of 3)
Species: Homo sapiens
Database: TFLink, small- and large-scale evidence

Targets, continued:
RCC2, RCCD1, RCE1, RCHY1, RCL1, RCN1, RCN2, RCOR1, RCOR2, RCOR3, RCSD1, RDH10, RDH11, RDH13, RDH14, RDX, RECQL, RECQL4, RECQL5, REDIC1, REEP2, REEP3, REEP4, REEP5, REEP6,
REG4, REL, RELA, RELB, RELL1, RELL2, RELN, RELT, REM2, REPS1, RER1, RERE, RERG, RESF1, RESP18, RETREG2, RETSAT, REV1, REV3L, REX1BD, REXO1, REXO2, REXO4, REXO5, RFC1,
RFC2, RFC3, RFC4, RFC5, RFESD, RFFL, RFK, RFLNA, RFNG, RFPL2, RFT1, RFWD3, RFX1, RFX2, RFX3, RFX5, RFXANK, RGCC, RGL1, RGL2, RGMB, RGN, RGP1, RGPD8, RGS14,
RGS2, RGS20, RGS3, RGS5, RGS9, RGS9BP, RHBDD2, RHBDD3, RHBDF1, RHBDF2, RHBDL1, RHBG, RHCE, RHEB, RHEBL1, RHEX, RHOA, RHOB, RHOBTB1, RHOBTB3, RHOC, RHOF, RHOG, RHOJ, RHOT1,
RHOT2, RHPN1, RIBC2, RIC1, RIC8A, RIC8B, RICTOR, RIDA, RIF1, RIGI, RILP, RILPL2, RIMOC1, RIMS3, RIN1, RIN2, RING1, RINT1, RIOK1, RIOK2, RIOK3, RIOX1, RIPK1, RIPK2, RIPOR1,
RIPOR3, RIT1, RITA1, RLF, RLIG1, RMC1, RMDN1, RMDN2, RMDN3, RMI1, RMI2, RMND1, RMND5B, RNASE11, RNASE4, RNASEH1, RNASEH2A, RNASEH2B, RNASEH2C, RNASEK, RNASEK-C17orf49, RNASEL, RNASET2, RND2, RND3,
RNF10, RNF103, RNF11, RNF111, RNF113A, RNF114, RNF115, RNF121, RNF122, RNF123, RNF126, RNF128, RNF130, RNF138, RNF139, RNF14, RNF141, RNF144B, RNF145, RNF146, RNF149, RNF151, RNF166, RNF167, RNF168,
RNF169, RNF170, RNF181, RNF185, RNF187, RNF19A, RNF19B, RNF2, RNF20, RNF207, RNF208, RNF213, RNF214, RNF215, RNF216, RNF217, RNF220, RNF227, RNF24, RNF31, RNF32, RNF34, RNF38, RNF39, RNF40,
RNF41, RNF43, RNF44, RNF6, RNF7, RNF8, RNFT2, RNGTT, RNH1, RNMT, RNPC3, RNPEP, RNPS1, RO60, ROBO3, ROBO4, ROCK1, ROCK2, ROGDI, ROM1, ROMO1, ROR1, ROR2, RORC, RP2,
RP9, RPA1, RPA2, RPA3, RPAIN, RPAP1, RPAP2, RPAP3, RPE, RPEL1, RPF1, RPF2, RPGR, RPGRIP1L, RPH3A, RPH3AL, RPIA, RPL10, RPL10A, RPL11, RPL12, RPL13, RPL13A, RPL14, RPL15,
RPL17, RPL17-C18orf32, RPL18, RPL18A, RPL19, RPL22, RPL22L1, RPL23, RPL23A, RPL24, RPL26, RPL26L1, RPL27, RPL27A, RPL28, RPL29, RPL3, RPL30, RPL31, RPL32, RPL34, RPL35, RPL35A, RPL36, RPL36A,
RPL36A-HNRNPH2, RPL36AL, RPL37, RPL37A, RPL38, RPL39, RPL3L, RPL41, RPL5, RPL6, RPL7, RPL7A, RPL7L1, RPL8, RPL9, RPLP0, RPLP1, RPLP2, RPN1, RPN2, RPP14, RPP21, RPP25L, RPP30, RPP38,
RPP40, RPRD1A, RPRD1B, RPRD2, RPRM, RPS10, RPS10-NUDT3, RPS11, RPS12, RPS13, RPS14, RPS15, RPS15A, RPS16, RPS17, RPS18, RPS19, RPS19BP1, RPS2, RPS20, RPS21, RPS23, RPS24, RPS25, RPS26,
RPS27, RPS27A, RPS27L, RPS28, RPS29, RPS3, RPS3A, RPS4X, RPS4Y1, RPS5, RPS6, RPS6KA1, RPS6KA2, RPS6KA3, RPS6KA4, RPS6KA5, RPS6KB2, RPS6KC1, RPS7, RPS8, RPS9, RPSA, RPTOR, RPUSD1, RPUSD2,
RPUSD4, RRAGA, RRAGC, RRAS, RRAS2, RRBP1, RREB1, RRM1, RRM2, RRM2B, RRN3, RRP1, RRP12, RRP15, RRP1B, RRP36, RRP7A, RRP8, RRP9, RRS1, RSAD1, RSAD2, RSBN1, RSBN1L, RSF1,
RSKR, RSL1D1, RSL24D1, RSPH1, RSPH14, RSPH3, RSPH6A, RSPRY1, RSRC1, RSRC2, RSRP1, RSU1, RTBDN, RTCA, RTCB, RTEL1, RTEL1-TNFRSF6B, RTF2, RTKN, RTKN2, RTL10, RTL8A, RTL9, RTN2, RTN3,
RTN4, RTN4IP1, RTN4R, RTN4RL1, RTN4RL2, RTP4, RTRAF, RTTN, RUBCN, RUFY1, RUFY2, RUFY3, RUFY4, RUMY1, RUMY2, RUNDC1, RUNDC3A, RUNX1, RUSC1, RUSC2, RUSF1, RUVBL1, RUVBL2, RWDD1, RWDD2A,
RWDD2B, RWDD3, RWDD4, RXFP3, RXFP4, RXRB, RYBP, RYK, S100A1, S100A11, S100A16, S100A2, S100A4, S100P, S100PBP, S100Z, SAA4, SAAL1, SAC3D1, SACK1A, SACK1D, SACK1G, SACK1H, SACM1L, SAE1,
SAFB, SAFB2, SALL1, SAMD10, SAMD13, SAMD14, SAMD3, SAMD4A, SAMD4B, SAMD8, SAMD9, SAMD9L, SAMM50, SAMTOR, SANBR, SAP130, SAP18, SAP30, SAP30BP, SAP30L, SAPCD1, SAPCD2, SAR1A, SAR1B, SARAF,
SARDH, SARNP, SARS2, SART1, SART3, SASH1, SASS6, SAT1, SATB2, SAV1, SAXO1, SAXO2, SAYSD1, SBDS, SBF2, SBNO1, SBNO2, SC5D, SCAF1, SCAF11, SCAF8, SCAI, SCAMP1, SCAMP3, SCAMP4,
SCAMP5, SCAND1, SCAND3, SCAP, SCAPER, SCARA5, SCARB1, SCARB2, SCD, SCFD1, SCFD2, SCG2, SCG3, SCGB1C2, SCGB2A2, SCGB2B2, SCGN, SCLT1, SCLY, SCML1, SCN11A, SCN1B, SCN2A, SCN3A, SCN3B,
SCN4A, SCN4B, SCN5A, SCN9A, SCNM1, SCNN1A, SCNN1D, SCNN1G, SCO1, SCO2, SCOC, SCP2, SCPEP1, SCRIB, SCRN2, SCRN3, SCRT1, SCUBE1, SCYL3, SDAD1, SDC1, SDC2, SDC4, SDCBP, SDCBP2,
SDCCAG8, SDE2, SDF2, SDF2L1, SDF4, SDHA, SDHAF1, SDHAF2, SDHAF3, SDHB, SDHC, SDHD, SDK1, SDK2, SDR39U1, SDSL, SEC11A, SEC11C, SEC13, SEC14L1, SEC14L5, SEC14L6, SEC16A, SEC16B, SEC22A,
SEC22B, SEC22C, SEC23A, SEC23B, SEC23IP, SEC24A, SEC24B, SEC24C, SEC24D, SEC31A, SEC61A1, SEC61A2, SEC61B, SEC61G, SEC62, SEC63, SECISBP2, SECISBP2L, SECTM1, SEH1L, SEL1L, SELENOF, SELENOH, SELENOI, SELENOK,
SELENON, SELENOO, SELENOP, SELENOW, SELL, SEM1, SEMA3B, SEMA3D, SEMA3G, SEMA4B, SEMA4C, SEMA4F, SEMA4G, SEMA6A, SEMA6C, SEMA7A, SENP1, SENP3, SENP3-EIF4A1, SENP5, SENP6, SENP8, SEPHS1, SEPHS2, SEPSECS,
SEPTIN1, SEPTIN10, SEPTIN11, SEPTIN2, SEPTIN5, SEPTIN6, SEPTIN7, SEPTIN8, SEPTIN9, SERAC1, SERBP1, SERF2, SERGEF, SERINC1, SERINC5, SERP1, SERPINA1, SERPINA10, SERPINA11, SERPINA12, SERPINA3, SERPINA7, SERPINB1, SERPINB6, SERPINB8,
SERPINB9, SERPIND1, SERPINE2, SERPINF1, SERPINH1, SERPINI1, SERTAD1, SERTAD2, SERTAD3, SESN1, SESN2, SET, SETBP1, SETD1A, SETD1B, SETD2, SETD3, SETD4, SETD5, SETD6, SETD9, SETDB1, SETDB2, SETMAR, SETX,
SEZ6, SF1, SF3A1, SF3A2, SF3A3, SF3B1, SF3B4, SF3B5, SF3B6, SFI1, SFMBT2, SFN, SFPQ, SFR1, SFSWAP, SFT2D1, SFT2D2, SFT2D3, SFTA2, SFXN1, SFXN3, SFXN5, SGCE, SGF29, SGK1,
SGK3, SGMS1, SGMS2, SGO1, SGO2, SGPL1, SGPP1, SGSM2, SGSM3, SGTA, SGTB, SH2B1, SH2B3, SH2D3A, SH2D3C, SH2D4B, SH2D5, SH2D6, SH2D7, SH3BGR, SH3BGRL2, SH3BP1, SH3BP2, SH3BP4, SH3BP5,
SH3BP5L, SH3D19, SH3GL1, SH3GLB1, SH3GLB2, SH3KBP1, SH3PXD2A, SH3RF1, SH3TC1, SH3YL1, SHANK2, SHARPIN, SHB, SHC1, SHC2, SHC4, SHCBP1, SHF, SHFL, SHISA5, SHKBP1, SHLD1, SHLD2, SHLD3, SHMT1,
SHMT2, SHOC1, SHOC2, SHPK, SHPRH, SHQ1, SHROOM1, SHROOM3, SHTN1, SIAE, SIAH1, SIAH2, SIDT1, SIDT2, SIGMAR1, SIK2, SIK3, SIKE1, SIL1, SIN3B, SINHCAF, SIPA1, SIPA1L1, SIPA1L3, SIRAL1,
SIRAL2, SIRT1, SIRT2, SIRT3, SIRT4, SIRT5, SIRT6, SIRT7, SIVA1, SIX1, SIX4, SIX5, SKA1, SKA2, SKA3, SKI, SKIC2, SKIC3, SKIC8, SKIDA1, SKIL, SKP1, SKP2, SLAIN2, SLBP,
SLC10A3, SLC11A2, SLC12A1, SLC12A2, SLC12A4, SLC12A5, SLC12A6, SLC12A8, SLC12A9, SLC13A3, SLC14A2, SLC15A4, SLC16A1, SLC16A10, SLC16A13, SLC16A3, SLC16A5, SLC16A6, SLC17A1, SLC17A5, SLC17A6, SLC17A7, SLC17A9, SLC18B1, SLC19A1,
SLC19A2, SLC1A4, SLC1A5, SLC20A1, SLC20A2, SLC22A11, SLC22A15, SLC22A23, SLC22A31, SLC22A4, SLC23A1, SLC23A2, SLC24A1, SLC25A1, SLC25A10, SLC25A11, SLC25A12, SLC25A13, SLC25A14, SLC25A15, SLC25A16, SLC25A17, SLC25A18, SLC25A19, SLC25A20,
SLC25A21, SLC25A22, SLC25A25, SLC25A26, SLC25A27, SLC25A29, SLC25A3, SLC25A30, SLC25A32, SLC25A33, SLC25A35, SLC25A36, SLC25A37, SLC25A39, SLC25A4, SLC25A40, SLC25A42, SLC25A44, SLC25A45, SLC25A5, SLC25A51, SLC25A53, SLC26A1, SLC26A2, SLC26A6,
SLC26A8, SLC27A1, SLC27A2, SLC27A4, SLC27A5, SLC28A1, SLC29A1, SLC29A3, SLC2A1, SLC2A11, SLC2A13, SLC2A14, SLC2A2, SLC2A3, SLC2A4, SLC2A4RG, SLC2A8, SLC2A9, SLC30A1, SLC30A10, SLC30A5, SLC30A6, SLC30A7, SLC30A9, SLC31A1,
SLC31A2, SLC33A1, SLC33A2, SLC34A1, SLC34A3, SLC35A1, SLC35A3, SLC35A4, SLC35A5, SLC35B1, SLC35B2, SLC35B3, SLC35B4, SLC35C1, SLC35D1, SLC35E1, SLC35E2B, SLC35E3, SLC35E4, SLC35F2, SLC35F5, SLC35F6, SLC35G2, SLC35H1, SLC36A1,
SLC36A3, SLC37A2, SLC37A3, SLC38A1, SLC38A10, SLC38A11, SLC38A12, SLC38A2, SLC38A4, SLC38A6, SLC38A7, SLC38A8, SLC38A9, SLC39A11, SLC39A13, SLC39A14, SLC39A3, SLC39A4, SLC39A5, SLC39A6, SLC39A7, SLC39A8, SLC39A9, SLC3A2, SLC40A1,
SLC41A2, SLC41A3, SLC43A1, SLC44A1, SLC44A4, SLC45A1, SLC45A4, SLC46A3, SLC47A2, SLC48A1, SLC49A4, SLC4A11, SLC4A1AP, SLC4A2, SLC4A5, SLC4A8, SLC50A1, SLC51A, SLC51B, SLC52A2, SLC52A3, SLC5A2, SLC5A3, SLC60A2, SLC66A1,
SLC66A2, SLC67A1, SLC68A1, SLC6A12, SLC6A19, SLC6A4, SLC6A6, SLC6A8, SLC6A9, SLC71A1, SLC71A2, SLC71A3P, SLC75A1, SLC7A11, SLC7A5, SLC7A6, SLC7A6OS, SLC7A7, SLC7A9, SLC8A2, SLC8B1, SLC9A1, SLC9A5, SLC9A6, SLC9A7,
SLC9A8, SLC9B1, SLC9D1, SLCO2A1, SLCO2B1, SLCO3A1, SLCO4A1, SLF1, SLF2, SLFN11, SLFN12, SLFN12L, SLIRP, SLIT3, SLK, SLMAP, SLPI, SLTM, SLU7, SLX4, SLX4IP, SLX9, SMAD2, SMAD3, SMAD4,
SMAD5, SMAD6, SMAD7, SMAGP, SMAP1, SMARCA1, SMARCA2, SMARCA4, SMARCA5, SMARCAD1, SMARCAL1, SMARCC1, SMARCC2, SMARCD1, SMARCD2, SMARCD3, SMARCE1, SMC1B, SMC2, SMC3, SMC4, SMC5, SMC6, SMCHD1, SMCO4,
SMCR8, SMDT1, SMG1, SMG5, SMG6, SMG7, SMG8, SMG9, SMIM1, SMIM10, SMIM10L1, SMIM12, SMIM13, SMIM14, SMIM15, SMIM19, SMIM20, SMIM24, SMIM26, SMIM29, SMIM30, SMIM5, SMIM8, SMIM9, SMLR1,
SMNDC1, SMO, SMOC1, SMOX, SMPD1, SMPD2, SMPD3, SMPD4, SMPDL3A, SMTN, SMU1, SMUG1, SMURF1, SMYD3, SMYD4, SMYD5, SNAI1, SNAI3, SNAP23, SNAP29, SNAP47, SNAPC2, SNAPC3, SNAPC4, SNAPC5,
SNAPIN, SND1, SNF8, SNIP1, SNN, SNRK, SNRNP200, SNRNP25, SNRNP27, SNRNP35, SNRNP40, SNRNP48, SNRNP70, SNRPA, SNRPA1, SNRPB, SNRPB2, SNRPC, SNRPD1, SNRPD2, SNRPD3, SNRPE, SNRPF, SNRPG, SNRPN,
SNTB2, SNTG1, SNU13, SNUPN, SNURF, SNX1, SNX10, SNX11, SNX12, SNX13, SNX14, SNX16, SNX17, SNX18, SNX19, SNX2, SNX21, SNX22, SNX24, SNX25, SNX27, SNX29, SNX3, SNX30, SNX31,
SNX33, SNX4, SNX5, SNX6, SNX7, SNX8, SOAT1, SOCS1, SOCS2, SOCS3, SOCS4, SOCS5, SOCS6, SOCS7, SOD1, SOD2, SOHLH2, SON, SORBS1, SORBS2, SORBS3, SORD, SORL1, SORT1, SOS1,
SOS2, SOST, SOWAHB, SOWAHC, SOX12, SOX13, SOX18, SOX4, SOX5, SOX6, SOX7, SOX9, SP1, SP100, SP110, SP140, SP140L, SP2, SP3, SP4, SP5, SP6, SP7, SPA17, SPACA5,
SPACA6, SPACA9, SPAG1, SPAG16, SPAG4, SPAG5, SPAG7, SPAG8, SPAG9, SPART, SPAST, SPATA1, SPATA13, SPATA17, SPATA2, SPATA20, SPATA24, SPATA33, SPATA4, SPATA6L, SPATA7, SPATS2, SPATS2L, SPC25, SPCS1,
SPCS2, SPCS3, SPDL1, SPDYC, SPECC1, SPECC1L, SPEF1, SPEF2, SPEG, SPEN, SPG11, SPG21, SPG7, SPHK1, SPHK2, SPI1, SPICE1, SPIDR, SPIN1, SPIN2B, SPIN3, SPIN4, SPINDOC, SPINT2, SPIRE2,
SPMIP4, SPNS1, SPOCD1, SPOCK2, SPON2, SPOP, SPOPL, SPOUT1, SPP1, SPPL2A, SPPL2B, SPPL3, SPRED1, SPRED2, SPRED3, SPRING, SPRTN, SPRY1, SPRY2, SPRY4, SPRYD3, SPRYD4, SPRYD7, SPSB2, SPSB3,
SPTA1, SPTAN1, SPTB, SPTBN1, SPTBN4, SPTLC1, SPTLC2, SPTLC3, SPTY2D1, SQLE, SQOR, SQSTM1, SRA1, SRARP, SRBD1, SRC, SRCAP, SRCIN1, SRD5A1, SRD5A3, SREBF1, SREBF2, SREK1IP1, SRF, SRFBP1,
SRGAP1, SRGAP2, SRGAP2C, SRGAP3, SRM, SRP14, SRP19, SRP54, SRP68, SRP72, SRP9, SRPK1, SRPRA, SRPRB, SRR, SRRD, SRRM1, SRRM2, SRRM3, SRRM5, SRRT, SRSF1, SRSF10, SRSF11, SRSF2,
SRSF3, SRSF4, SRSF5, SRSF6, SRSF7, SRSF8, SRSF9, SRXN1, SS18, SS18L1, SS18L2, SSB, SSBP1, SSBP2, SSBP3, SSBP4, SSC4D, SSH2, SSNA1, SSR1, SSR2, SSR3, SSR4, SSRP1, SSTR5,
SSU72, SSUH2, SSX2IP, ST13, ST20, ST3GAL2, ST3GAL5, ST3GAL6, ST6GAL1, ST6GALNAC2, ST6GALNAC6, ST7, ST7L, STAB1, STAG1, STAG2, STAM, STAM2, STAMBP, STAP2, STAR, STARD10, STARD13, STARD3, STARD3NL,
STARD4, STARD6, STARD7, STARD9, STAT1, STAT2, STAT3, STAT4, STAT5A, STAT5B, STAT6, STAU1, STAU2, STC2, STEAP1, STEAP1B, STEAP2, STEAP3, STEEP1, STIL, STIM1, STIM2, STIMATE, STIMATE-MUSTN1, STIP1,
STK10, STK11, STK11IP, STK16, STK17A, STK17B, STK24, STK25, STK26, STK3, STK32B, STK32C, STK33, STK35, STK36, STK38, STK4, STK40, STKLD1, STMN1, STMN3, STMP1, STN1, STOM, STOML1,
STOML2, STON2, STPG1, STRADA, STRADB, STRAP, STRIP1, STRIP2, STRN, STRN3, STRN4, STT3A, STT3B, STUB1, STUM, STX10, STX12, STX16, STX16-NPEPL1, STX17, STX18, STX3, STX4, STX5, STX6,
STX7, STX8, STXBP1, STXBP2, STXBP3, STXBP4, STXBP5, STYK1, STYX, STYXL1, SUB1, SUCLA2, SUCLG1, SUCLG2, SUCO, SUDS3, SUFU, SUGCT, SUGP1, SUGP2, SUGT1, SULF2, SULT1A1, SULT1A2, SULT1C2,
SULT2A1, SUMF1, SUMO1, SUMO2, SUN1, SUN2, SUN3, SUPT16H, SUPT3H, SUPT4H1, SUPT5H, SUPT6H, SUPT7L, SUPV3L1, SURF4, SUSD2, SUSD6, SUV39H2, SUZ12, SVBP, SVIL, SVIP, SVOP, SWAP70, SWI5,
SWT1, SYAP1, SYBU, SYCE2, SYCE3, SYCP2, SYCP2L, SYDE2, SYF2, SYMPK, SYN1, SYNCRIP, SYNDIG1L, SYNE1, SYNE4, SYNGAP1, SYNGR2, SYNGR4, SYNJ1, SYNJ2, SYNJ2BP, SYNJ2BP-COX16, SYNM, SYNPO2, SYNRG,
SYP, SYPL1, SYS1, SYS1-DBNDD2, SYT10, SYT17, SYT3, SYT7, SYT8, SYVN1, SZRD1, SZT2, TAB1, TAB2, TAB3, TACC1, TACC3, TACO1, TADA1, TADA2B, TADA3, TAF1, TAF10, TAF11, TAF12,
TAF13, TAF15, TAF1A, TAF1B, TAF1C, TAF1D, TAF2, TAF3, TAF4, TAF5, TAF5L, TAF6, TAF6L, TAF7, TAF8, TAF9, TAF9B, TAFA2, TAFA5, TAFAZZIN, TAL1, TALDO1, TAMM41, TANC1, TANGO2,
TANGO6, TANK, TAOK1, TAOK2, TAOK3, TAP1, TAP2, TAPBP, TAPBPL, TAPT1, TARBP1, TARBP2, TARS1, TARS2, TARS3, TAS1R1, TAS2R14, TASOR, TASOR2, TATDN1, TATDN2, TATDN3, TAX1BP1, TAX1BP3, TBC1D1,
TBC1D10B, TBC1D10C, TBC1D12, TBC1D13, TBC1D14, TBC1D15, TBC1D16, TBC1D17, TBC1D19, TBC1D2, TBC1D20, TBC1D22A, TBC1D22B, TBC1D23, TBC1D24, TBC1D2B, TBC1D31, TBC1D32, TBC1D4, TBC1D5, TBC1D7, TBC1D8, TBC1D8B, TBC1D9, TBC1D9B,
TBCB, TBCC, TBCCD1, TBCD, TBCE, TBCEL, TBCK, TBK1, TBKBP1, TBL1X, TBL1XR1, TBL3, TBP, TBPL1, TBX1, TBX10, TBX15, TBX18, TBX2, TBX21, TBX3, TBX6, TBXAS1, TCAF1, TCAF2C,
TCAIM, TCEA1, TCEA2, TCEAL1, TCEANC, TCEANC2, TCERG1, TCF12, TCF15, TCF19, TCF24, TCF25, TCF3, TCF7, TCF7L2, TCFL5, TCHP, TCIM, TCIRG1, TCOF1, TCP1, TCP11L1, TCP11L2, TCTA, TCTN1,
TCTN2, TCTN3, TDG, TDP1, TDP2, TDRD10, TDRD3, TDRD7, TDRD9, TDRKH, TEAD1, TEAD2, TEAD3, TEAD4, TEC, TECPR1, TECPR2, TEDC1, TEDC2, TEF, TEFM, TENT2, TENT4A, TENT4B, TENT5A,
TENT5B, TENT5C, TEPSIN, TERF2, TERF2IP, TERT, TES, TESC, TESK1, TESK2, TESMIN, TET1, TET3, TEX10, TEX15, TEX19, TEX2, TEX261, TEX30, TEX38, TEX9, TF, TFAM, TFAP2A, TFAP4,
TFB1M, TFB2M, TFDP1, TFDP2, TFE3, TFEB, TFF3, TFG, TFIP11, TFPI, TFPT, TFRC, TGDS, TGFA, TGFB1, TGFB2, TGFBI, TGFBR2, TGFBR3, TGFBRAP1, TGIF1, TGIF2, TGIF2-RAB5IF, TGM2, TGM5,
TGOLN2, TGS1, THADA, THAP1, THAP10, THAP11, THAP12, THAP3, THAP4, THAP5, THAP6, THAP7, THAP8, THAP9, THBD, THBS1, THBS3, THEM4, THEM6, THNSL1, THOC1, THOC2, THOC3, THOC5, THOC7,
THOP1, THPO, THRAP3, THRB, THSD4, THSD8, THTPA, THUMPD1, THUMPD2, THUMPD3, THYN1, TIA1, TIAL1, TICAM1, TICAM2, TICRR, TIFA, TIGD1, TIGD2, TIGD4, TIGD5, TIGD6, TIGD7, TIGIT, TIMCC,
TIMELESS, TIMM10, TIMM10B, TIMM13, TIMM17A, TIMM21, TIMM22, TIMM23, TIMM23B, TIMM29, TIMM44, TIMM50, TIMM8B, TIMM9, TIMMDC1, TIMP2, TINAGL1, TINCR, TINF2, TIPARP, TIPE1, TIPE2, TIPIN, TIPRL, TIRAP,
TJAP1, TJP1, TJP2, TJP3, TK1, TK2, TKFC, TKT, TLCD1, TLCD2, TLCD3B, TLE1, TLE2, TLE3, TLE4, TLE6, TLK1, TLK2, TLL2, TLN1, TLN2, TLNRD1, TLR3, TM2D1, TM2D2,
TM2D3, TM4SF1, TM4SF5, TM6SF1, TM7SF2, TM7SF3, TM9SF1, TM9SF2, TM9SF3, TM9SF4, TMA16, TMA7, TMBIM1, TMBIM4, TMBIM6, TMC4, TMC6, TMC7, TMC8, TMCC1, TMCC2, TMCC3, TMCO1, TMCO4, TMCO6,
TMED1, TMED10, TMED2, TMED4, TMED5, TMED6, TMED7, TMED8, TMED9, TMEM101, TMEM102, TMEM106A, TMEM106B, TMEM106C, TMEM107, TMEM108, TMEM109, TMEM11, TMEM115, TMEM116, TMEM120A, TMEM120B, TMEM121, TMEM123, TMEM126A,
TMEM126B, TMEM127, TMEM128, TMEM129, TMEM131, TMEM131L, TMEM132A, TMEM132B, TMEM134, TMEM135, TMEM138, TMEM140, TMEM141, TMEM143, TMEM144, TMEM147, TMEM14A, TMEM14B, TMEM14C, TMEM150A, TMEM150B, TMEM150C, TMEM160, TMEM161A, TMEM161B,
TMEM164, TMEM165, TMEM167A, TMEM167B, TMEM169, TMEM170A, TMEM170B, TMEM175, TMEM177, TMEM179, TMEM179B, TMEM18, TMEM181, TMEM182, TMEM183A, TMEM184A, TMEM185B, TMEM186, TMEM187, TMEM192, TMEM198, TMEM200A, TMEM200B, TMEM201, TMEM203,
TMEM205, TMEM208, TMEM209, TMEM214, TMEM216, TMEM217, TMEM218, TMEM219, TMEM220, TMEM221, TMEM222, TMEM223, TMEM229B, TMEM230, TMEM231, TMEM234, TMEM237, TMEM238, TMEM242, TMEM243, TMEM245, TMEM247, TMEM248, TMEM25, TMEM250,
TMEM253, TMEM254, TMEM255A, TMEM256, TMEM256-PLSCR3, TMEM258, TMEM259, TMEM263, TMEM266, TMEM267, TMEM268, TMEM33, TMEM35B, TMEM37, TMEM39A, TMEM41A, TMEM41B, TMEM43, TMEM44, TMEM45A, TMEM45B, TMEM50A, TMEM50B, TMEM51, TMEM52,
TMEM53, TMEM59, TMEM60, TMEM62, TMEM63A, TMEM63B, TMEM64, TMEM65, TMEM67, TMEM68, TMEM69, TMEM70, TMEM74, TMEM74B, TMEM79, TMEM80, TMEM82, TMEM86B, TMEM87A, TMEM87B, TMEM9, TMEM91, TMEM94, TMEM97, TMEM98,
TMF1, TMOD3, TMPO, TMPPE, TMPRSS3, TMPRSS6, TMPRSS9, TMSB10, TMSB4X, TMT1A, TMT1B, TMTC2, TMTC3, TMTC4, TMUB1, TMUB2, TMX1, TMX2, TMX3, TMX4, TNFAIP1, TNFAIP2, TNFAIP3, TNFAIP8, TNFRSF10A,
TNFRSF10B, TNFRSF10C, TNFRSF10D, TNFRSF14, TNFRSF19, TNFRSF1B, TNFRSF21, TNFRSF8, TNFSF10, TNFSF12, TNFSF13, TNFSF14, TNFSF4, TNFSF9, TNIK, TNIP1, TNIP2, TNK2, TNKS, TNKS2, TNNC2, TNNI3, TNNI3K, TNNT1, TNNT2,
TNPO1, TNPO2, TNPO3, TNRC18, TNRC6A, TNRC6B, TNRC6C, TNS1, TNS2, TNS3, TOB1, TOB2, TOE1, TOGARAM1, TOGARAM2, TOLLIP, TOM1, TOM1L1, TOM1L2, TOMM20, TOMM22, TOMM34, TOMM40, TOMM40L, TOMM5,
TOMM6, TOMM7, TOMM70, TONSL, TOP1, TOP1MT, TOP2A, TOP2B, TOP3A, TOP3B, TOP6BL, TOPBP1, TOPORS, TOR1A, TOR1AIP1, TOR1AIP2, TOR1B, TOR2A, TOR3A, TOR4A, TOX3, TOX4, TP53, TP53BP1, TP53BP2,
TP53I11, TP53I3, TP53INP1, TP53INP2, TP53TG5, TPD52, TPD52L1, TPD52L2, TPGS1, TPGS2, TPH2, TPI1, TPK1, TPM1, TPM3, TPM4, TPMT, TPP1, TPP2, TPPP3, TPR, TPRA1, TPRG1L, TPRKB, TPRN,
TPST1, TPT1, TPX2, TRA2A, TRA2B, TRABD, TRABD2A, TRABD2B, TRADD, TRAF2, TRAF4, TRAF5, TRAF6, TRAF7, TRAFD1, TRAK1, TRAK2, TRAM1, TRAM2, TRANK1, TRAP1, TRAPPC1, TRAPPC10, TRAPPC11, TRAPPC12,
TRAPPC13, TRAPPC14, TRAPPC2, TRAPPC2B, TRAPPC2L, TRAPPC3, TRAPPC4, TRAPPC5, TRAPPC6A, TRAPPC6B, TRAPPC8, TRAPPC9, TRAV13-1, TRAV40, TRAV6, TRBV14, TRDMT1, TRDV3, TREX1, TREX2, TRGV1, TRIAP1, TRIB1, TRIB2, TRIB3,
TRIM11, TRIM14, TRIM15, TRIM16L, TRIM17, TRIM21, TRIM22, TRIM23, TRIM24, TRIM25, TRIM26, TRIM27, TRIM32, TRIM33, TRIM34, TRIM35, TRIM36, TRIM37, TRIM38, TRIM39, TRIM4, TRIM41, TRIM44, TRIM45, TRIM46,
TRIM47, TRIM5, TRIM50, TRIM52, TRIM56, TRIM58, TRIM6-TRIM34, TRIM65, TRIM66, TRIM67, TRIM69, TRIM7, TRIM71, TRIM74, TRIO, TRIP10, TRIP11, TRIP12, TRIP13, TRIP4, TRIP6, TRIQK, TRIR, TRMT1, TRMT10A,
TRMT10B, TRMT10C, TRMT11, TRMT112, TRMT13, TRMT1L, TRMT2A, TRMT44, TRMT5, TRMT6, TRMT61A, TRMT61B, TRMU, TRNAU1AP, TRNT1, TROAP, TRPC4AP, TRPC7, TRPM4, TRPM7, TRPT1, TRPV2, TRUB1, TRUB2, TSACC,
TSC1, TSC2, TSC22D1, TSC22D2, TSC22D4, TSEN15, TSEN2, TSEN34, TSEN54, TSFM, TSG101, TSGA10, TSHR, TSHZ1, TSKU, TSLIG1, TSLIG2, TSLIG3A, TSLIG3B, TSLIG3C, TSN, TSNARE1, TSNAX, TSNAX-DISC1, TSNAXIP1,
TSPAN1, TSPAN10, TSPAN13, TSPAN14, TSPAN17, TSPAN3, TSPAN31, TSPAN33, TSPAN4, TSPAN9, TSPOAP1, TSPYL1, TSPYL2, TSR1, TSR2, TSR3, TSSC4, TSSK3, TSSK6, TST, TSTD2, TSTD3P, TTBK1, TTBK2, TTC1,
TTC13, TTC14, TTC16, TTC17, TTC19, TTC21A, TTC21B, TTC23, TTC23L, TTC27, TTC28, TTC3, TTC31, TTC32, TTC33, TTC34, TTC39B, TTC39C, TTC4, TTC5, TTC7A, TTC8, TTC9C, TTF1, TTF2,
TTI1, TTI2, TTK, TTL, TTLL1, TTLL11, TTLL12, TTLL13, TTLL4, TTLL9, TTPAL, TTR, TUBA1A, TUBA1B, TUBA1C, TUBA4A, TUBB, TUBB2A, TUBB3, TUBB4B, TUBB6, TUBE1, TUBG1, TUBGCP2, TUBGCP3,
TUBGCP5, TUBGCP6, TUFM, TUFT1, TULP2, TULP3, TULP4, TUT1, TUT7, TVP23B, TVP23C, TWF1, TWF2, TWNK, TWSG1, TXLNA, TXLNG, TXN, TXN2, TXNDC11, TXNDC12, TXNDC15, TXNDC16, TXNDC17, TXNDC5,
TXNDC9, TXNIP, TXNL1, TXNL4A, TXNL4B, TXNRD1, TXNRD2, TXNRD3, TYK2, TYMS, TYRO3, TYROBP, TYSND1, TYW1, TYW1B, TYW3, TYW5, TZMP1, U2AF1L4, U2AF2, U2SURP, UAP1, UAP1L1, UBA1, UBA2,
UBA3, UBA5, UBA52, UBA6, UBA7, UBAC1, UBAC2, UBALD1, UBALD2, UBAP1, UBAP1L, UBAP2, UBAP2L, UBASH3B, UBB, UBC, UBE2A, UBE2B, UBE2D1, UBE2D2, UBE2D3, UBE2D4, UBE2E1, UBE2E3, UBE2F,
UBE2F-SCLY, UBE2G1, UBE2G2, UBE2H, UBE2I, UBE2J1, UBE2J2, UBE2K, UBE2L3, UBE2L6, UBE2M, UBE2N, UBE2O, UBE2Q1, UBE2Q2, UBE2S, UBE2T, UBE2V1, UBE2V2, UBE2W, UBE2Z, UBE3A, UBE3B, UBE3D, UBE4A,
UBE4B, UBFD1, UBIAD1, UBL3, UBL5, UBL7, UBN1, UBN2, UBOX5, UBP1, UBQLN1, UBQLN4, UBR1, UBR2, UBR3, UBR4, UBR5, UBR7, UBTF, UBXN1, UBXN10, UBXN2A, UBXN4, UBXN6, UBXN7,
UBXN8, UCHL3, UCHL5, UCK1, UCKL1, UCP2, UEVLD, UFD1, UFL1, UFM1, UFSP1, UFSP2, UGCG, UGDH, UGGT1, UGGT2, UGP2, UGT2A3, UGT2B10, UGT2B4, UHRF2, UIMC1, ULBP1, ULBP2, ULK3,
ULK4, UMAD1, UMPS, UNC119, UNC119B, UNC13A, UNC13D, UNC45A, UNC50, UNC5B, UNC79, UNC80, UNC93B1, UNG, UNK, UNKL, UPF1, UPF2, UPF3A, UPK2, UPK3BL1, UPP1, UPP2, UPRT, UQCC1,
UQCC2, UQCC3, UQCC4, UQCC5, UQCC6, UQCR10, UQCR11, UQCRB, UQCRC1, UQCRC2, UQCRH, UQCRQ, URB1, URB2, URGCP, URGCP-MRPS24, URI1, URM1, UROD, UROS, USB1, USE1, USF1, USF2, USF3,
USH1G, USHBP1, USO1, USP1, USP10, USP11, USP12, USP13, USP14, USP15, USP16, USP18, USP19, USP2, USP20, USP21, USP22, USP24, USP25, USP27X, USP28, USP3, USP30, USP31, USP32,
USP33, USP34, USP35, USP36, USP37, USP38, USP39, USP4, USP40, USP42, USP43, USP44, USP45, USP46, USP47, USP48, USP49, USP5, USP53, USP54, USP6NL, USP7, USP8, USP9X, USPL1,
UST, UTP11, UTP14A, UTP15, UTP18, UTP20, UTP23, UTP25, UTP3, UTP4, UTP6, UTRN, UTS2B, UVRAG, UVSSA, UXS1, VAC14, VAMP1, VAMP2, VAMP3, VAMP4, VAMP5, VAMP7, VAMP8, VANGL1,
VANGL2, VAPA, VARS1, VARS2, VASP, VAT1, VAX2, VCF1, VCF2, VCL, VCP, VCPIP1, VCPKMT, VDAC2, VDAC3, VEGFA, VEGFB, VEZF1, VEZT, VGF, VGLL4, VIL1, VILL, VIP, VIPAS39,
VIPR2, VIRMA, VKORC1, VMA12, VMA21, VMA22, VMAC, VMP1, VNN3P, VPS11, VPS13A, VPS13B, VPS13C, VPS13D, VPS16, VPS18, VPS25, VPS26A, VPS26C, VPS28, VPS29, VPS33A, VPS33B, VPS35, VPS35L,
VPS36, VPS37A, VPS37B, VPS37C, VPS37D, VPS39, VPS41, VPS45, VPS4A, VPS4B, VPS50, VPS51, VPS52, VPS53, VPS54, VPS72, VPS8, VPS9D1, VRK1, VRK2, VRK3, VRTN, VSIG1, VSIG10, VSIR,
VSNL1, VSTM2A, VTA1, VTI1A, VTI1B, VTN, VWA1, VWA5A, VWA5B2, VWA7, VWA8, VWC2L, VWCE, VWDE, WAC, WAPL, WARS1, WARS2, WAS, WASF1, WASHC2A, WASHC2C, WASHC3, WASHC4, WASHC5,
WASL, WBP11, WBP1L, WBP2, WBP4, WDFY1, WDFY2, WDFY3, WDHD1, WDPCP, WDR1, WDR11, WDR12, WDR13, WDR18, WDR20, WDR24, WDR25, WDR26, WDR27, WDR3, WDR31, WDR33, WDR35, WDR36,
WDR37, WDR38, WDR4, WDR41, WDR43, WDR45, WDR45B, WDR46, WDR47, WDR48, WDR5, WDR53, WDR54, WDR55, WDR59, WDR5B, WDR62, WDR7, WDR70, WDR73, WDR74, WDR75, WDR76, WDR77, WDR81,
WDR82, WDR83, WDR83OS, WDR87, WDR89, WDR90, WDR91, WDSUB1, WDTC1, WEE1, WFDC3, WHAMM, WHR1, WHRN, WIPF2, WIPI1, WIPI2, WIZ, WNK1, WNK4, WNT10B, WNT2B, WNT8A, WRAP53, WRAP73,
WRN, WRNIP1, WSB1, WSB2, WSCD2, WT1, WTAP, WTIP, WWC1, WWC2, WWOX, WWP1, WWP2, WWTR1, XAB2, XAF1, XDH, XK, XKR9, XPC, XPNPEP1, XPNPEP3, XPO1, XPO4, XPO5,
XPO6, XPO7, XPOT, XPR1, XRCC2, XRCC4, XRCC5, XRCC6, XRN1, XRN2, XRRA1, XTBD1, XXYLT1, XYLB, YAE1, YAF2, YAP1, YARS1, YARS2, YBEY, YBX1, YBX3, YDJC, YEATS2, YIF1A,
YIF1B, YIPF1, YIPF2, YIPF3, YIPF4, YIPF6, YIPF7, YJU2, YJU2B, YKT6, YLPM1, YME1L1, YOD1, YPEL1, YPEL2, YPEL3, YPEL5, YRDC, YTHDC1, YTHDC2, YTHDF1, YTHDF2, YTHDF3, YWHAB, YWHAE,
YWHAG, YWHAH, YWHAQ, YWHAZ, YY1, YY1AP1, ZAP70, ZAR1L, ZBBX, ZBED11, ZBED5, ZBED6, ZBED8, ZBED8L, ZBTB1, ZBTB10, ZBTB11, ZBTB12, ZBTB14, ZBTB17, ZBTB18, ZBTB20, ZBTB21, ZBTB22, ZBTB24,
ZBTB25, ZBTB26, ZBTB3, ZBTB33, ZBTB34, ZBTB35, ZBTB37, ZBTB38, ZBTB4, ZBTB40, ZBTB41, ZBTB43, ZBTB45, ZBTB48, ZBTB49, ZBTB5, ZBTB6, ZBTB7A, ZBTB7B, ZBTB9, ZC2HC1C, ZC3H10, ZC3H11A, ZC3H11D, ZC3H12A,
ZC3H12C, ZC3H13, ZC3H15, ZC3H18, ZC3H3, ZC3H4, ZC3H6, ZC3H7A, ZC3H7B, ZC3H8, ZC3HAV1, ZC3HC1, ZC4H2, ZCCHC10, ZCCHC17, ZCCHC2, ZCCHC24, ZCCHC4, ZCCHC7, ZCCHC8, ZCCHC9, ZCRB1, ZCWPW1, ZCWPW2, ZDHHC1,
ZDHHC12, ZDHHC13, ZDHHC14, ZDHHC16, ZDHHC17, ZDHHC18, ZDHHC2, ZDHHC21, ZDHHC24, ZDHHC3, ZDHHC4, ZDHHC5, ZDHHC6, ZDHHC7, ZDHHC8, ZDHHC9, ZEB1, ZEB2, ZER1, ZFAND1, ZFAND2A, ZFAND2B, ZFAND3, ZFAND4, ZFAND5,
ZFAND6, ZFAT, ZFHX2, ZFHX3, ZFP1, ZFP14, ZFP2, ZFP30, ZFP36, ZFP36L1, ZFP36L2, ZFP37, ZFP62, ZFP64, ZFP69, ZFP69B, ZFP82, ZFP90, ZFP91, ZFP91-CNTF, ZFPL1, ZFPM1, ZFPM2, ZFR, ZFTRAF1,
ZFX, ZFYVE1, ZFYVE16, ZFYVE19, ZFYVE26, ZFYVE27, ZFYVE28, ZFYVE9, ZGPAT, ZGRF1, ZHX1, ZHX1-C8orf76, ZHX3, ZIC2, ZIK1, ZIM2, ZKSCAN1, ZKSCAN2, ZKSCAN3, ZKSCAN4, ZKSCAN5, ZKSCAN8, ZMAT1, ZMAT2, ZMAT3,
ZMAT5, ZMIZ1, ZMIZ2, ZMPSTE24, ZMYM1, ZMYM2, ZMYM4, ZMYM5, ZMYM6, ZMYND11, ZMYND15, ZMYND8, ZNF10, ZNF101, ZNF106, ZNF107, ZNF112, ZNF117, ZNF121, ZNF133, ZNF134, ZNF136, ZNF138, ZNF140, ZNF142,
ZNF143, ZNF148, ZNF155, ZNF160, ZNF165, ZNF169, ZNF17, ZNF174, ZNF175, ZNF177, ZNF18, ZNF180, ZNF181, ZNF182, ZNF184, ZNF185, ZNF189, ZNF19, ZNF195, ZNF197, ZNF2, ZNF20, ZNF200, ZNF202, ZNF205,
ZNF207, ZNF211, ZNF212, ZNF213, ZNF215, ZNF217, ZNF219, ZNF221, ZNF222, ZNF223, ZNF224, ZNF225, ZNF226, ZNF227, ZNF23, ZNF230, ZNF232, ZNF233, ZNF234, ZNF235, ZNF239, ZNF24, ZNF248, ZNF25, ZNF250,
ZNF251, ZNF253, ZNF256, ZNF26, ZNF260, ZNF263, ZNF266, ZNF267, ZNF268, ZNF274, ZNF275, ZNF276, ZNF277, ZNF28, ZNF280A, ZNF280B, ZNF280C, ZNF280D, ZNF281, ZNF282, ZNF283, ZNF284, ZNF285, ZNF286A, ZNF286B,
ZNF292, ZNF296, ZNF3, ZNF30, ZNF300, ZNF304, ZNF317, ZNF318, ZNF319, ZNF32, ZNF320, ZNF321P, ZNF322, ZNF324, ZNF324B, ZNF326, ZNF329, ZNF331, ZNF334, ZNF335, ZNF337, ZNF33A, ZNF33B, ZNF34, ZNF343,
ZNF345, ZNF346, ZNF35, ZNF350, ZNF354A, ZNF354B, ZNF367, ZNF37A, ZNF383, ZNF384, ZNF385A, ZNF385C, ZNF391, ZNF394, ZNF395, ZNF396, ZNF397, ZNF398, ZNF404, ZNF407, ZNF408, ZNF41, ZNF410, ZNF414, ZNF416,
ZNF417, ZNF419, ZNF420, ZNF425, ZNF426, ZNF431, ZNF432, ZNF433, ZNF436, ZNF438, ZNF439, ZNF44, ZNF440, ZNF441, ZNF443, ZNF444, ZNF445, ZNF446, ZNF449, ZNF45, ZNF451, ZNF460, ZNF461, ZNF468, ZNF473,
ZNF48, ZNF483, ZNF484, ZNF485, ZNF487, ZNF490, ZNF491, ZNF493, ZNF496, ZNF497, ZNF500, ZNF501, ZNF502, ZNF503, ZNF507, ZNF510, ZNF511, ZNF511-PRAP1, ZNF512, ZNF513, ZNF514, ZNF517, ZNF518A, ZNF518B, ZNF521,
ZNF524, ZNF525, ZNF526, ZNF527, ZNF528, ZNF529, ZNF530, ZNF540, ZNF543, ZNF544, ZNF546, ZNF547, ZNF548, ZNF549, ZNF550, ZNF551, ZNF552, ZNF554, ZNF555, ZNF556, ZNF557, ZNF558, ZNF559, ZNF561, ZNF562,
ZNF563, ZNF564, ZNF566, ZNF567, ZNF568, ZNF569, ZNF57, ZNF570, ZNF571, ZNF572, ZNF573, ZNF574, ZNF575, ZNF576, ZNF579, ZNF580, ZNF581, ZNF582, ZNF583, ZNF584, ZNF585A, ZNF585B, ZNF586, ZNF587, ZNF587B,
ZNF589, ZNF592, ZNF593, ZNF594, ZNF595, ZNF596, ZNF597, ZNF598, ZNF599, ZNF600, ZNF605, ZNF606, ZNF607, ZNF609, ZNF610, ZNF611, ZNF613, ZNF614, ZNF615, ZNF616, ZNF619, ZNF620, ZNF621, ZNF622, ZNF623,
ZNF624, ZNF625, ZNF625-ZNF20, ZNF627, ZNF628, ZNF629, ZNF638, ZNF639, ZNF644, ZNF646, ZNF649, ZNF652, ZNF653, ZNF654, ZNF655, ZNF658, ZNF66, ZNF660, ZNF664, ZNF668, ZNF669, ZNF670, ZNF670-ZNF695, ZNF672, ZNF674,
ZNF675, ZNF678, ZNF684, ZNF687, ZNF688, ZNF689, ZNF691, ZNF692, ZNF695, ZNF696, ZNF697, ZNF699, ZNF7, ZNF70, ZNF700, ZNF701, ZNF704, ZNF706, ZNF707, ZNF708, ZNF709, ZNF71, ZNF710, ZNF714, ZNF718,
ZNF721, ZNF736, ZNF737, ZNF74, ZNF740, ZNF746, ZNF747, ZNF749, ZNF75A, ZNF75D, ZNF76, ZNF761, ZNF763, ZNF764, ZNF765, ZNF766, ZNF768, ZNF77, ZNF770, ZNF771, ZNF773, ZNF774, ZNF775, ZNF776, ZNF778,
ZNF780A, ZNF780B, ZNF781, ZNF782, ZNF783, ZNF784, ZNF785, ZNF786, ZNF787, ZNF788P, ZNF789, ZNF79, ZNF790, ZNF791, ZNF792, ZNF799, ZNF8, ZNF800, ZNF805, ZNF808, ZNF81, ZNF816, ZNF821, ZNF823, ZNF827,
ZNF829, ZNF83, ZNF830, ZNF836, ZNF837, ZNF839, ZNF84, ZNF841, ZNF843, ZNF845, ZNF846, ZNF850, ZNF852, ZNF862, ZNF875, ZNF878, ZNF879, ZNF891, ZNF91, ZNF93, ZNFX1, ZNG1A, ZNG1C, ZNG1E, ZNG1F,
ZNHIT1, ZNHIT2, ZNHIT3, ZNHIT6, ZNRD2, ZNRF1, ZNRF2, ZNRF3, ZPR1, ZRANB2, ZRANB3, ZRSR2, ZSCAN12, ZSCAN16, ZSCAN2, ZSCAN20, ZSCAN21, ZSCAN22, ZSCAN25, ZSCAN26, ZSCAN29, ZSCAN30, ZSCAN31, ZSCAN32, ZSCAN5A,
ZSCAN9, ZSWIM1, ZSWIM3, ZSWIM4, ZSWIM5, ZSWIM6, ZSWIM7, ZSWIM8, ZSWIM9, ZUP1, ZW10, ZWILCH, ZWINT, ZXDB, ZXDC, ZYX, ZZEF1, ZZZ3
